Organism: Candida albicans SC5314
Source: Gene Ontology annotations
Aspect: biological process
Evidence codes: IGI genetic interaction; IMP mutant phenotype

Genes annotated directly (10):
- ADH1 (Adh1p): acts upstream of or within, IMP PMID:40840579
- ALS1 (adhesin factor ALS1): acts upstream of or within, IMP PMID:22037180
- CHS7 (Chs7p): acts upstream of or within, IMP PMID:16079341
- CRK1 (cyclin-dependent serine/threonine protein kinase): acts upstream of or within, IMP PMID:12114968
- EFG1 (KilA-N domain-containing central transcriptional regulator EFG1): acts upstream of or within, IMP PMID:22037180
- RAP1 (DNA-binding transcription factor): acts upstream of or within, IMP PMID:36416583
- SFL1 (Sfl1p): acts upstream of or within, IGI with SGD:S000005666 PMID:17715361; IMP PMID:17766464
- SFL2 (Sfl2p): acts upstream of or within, IGI with SGD:S000005666 PMID:21205158
- SPF1 (ion-transporting P-type ATPase): acts upstream of or within, IMP PMID:23731904
- YVC1 (Yvc1p): acts upstream of or within, IMP PMID:24368068

GO term: flocculation
The reversible, non-sexual aggregation of single-celled organisms in suspension to form aggregates of many cells known as flocs.
Identifier: GO:0000128
Synonyms: cell-cell adhesion involved in flocculation
Parent terms: is a biological process involved in intraspecies interaction between organisms; is a adhesion between unicellular organisms
